Avian erythroblastosis virus (strain Sloan-Kettering): curated Gene Ontology annotations
Source: UniProt-GOA
Evidence codes: IPI physical interaction

protein binding (molecular function, GO:0005515)
- V-SKI (Transforming protein Ski): enables, IPI with UniProtKB:Q13573 PMID:9569025
